hsa-miR-196b-5p (part 2 of 2)
Homo sapiens, DIANA-TarBase v9

Targets supported by PAR-CLIP, continued:
ALDH18A1, ALDH1A3, ALDH1B1, ALDH4A1, ALG10, ALG10B, ALG13, ALG8, ALKBH5, ALMS1, ALPK3, AMMECR1, AMOTL1, AMZ2, ANAPC1, ANAPC15, ANAPC16, ANKIB1, ANKRD10, ANKRD11, ANKRD12, ANKRD26, ANKRD33B, ANKS6, ANO10,
ANO9, ANP32E, ANTXR1, ANXA2, AOC3, AP1M1, AP1S1, AP1S2, AP2B1, AP3B1, AP4B1, AP4E1, APBB1, APEX1, APEX2, API5, APP, APTX, AQP3, ARAP1, AREL1, ARF1, ARF3, ARF4, ARF5,
ARFGAP2, ARHGAP1, ARHGAP11A, ARHGAP12, ARHGAP18, ARHGAP24, ARHGAP26, ARHGAP29, ARHGAP33, ARHGAP39, ARHGDIA, ARHGEF1, ARHGEF11, ARHGEF17, ARIH1, ARK2N, ARLN, ARMC5, ARMC7, ARNT, ARPC4, ARPIN, ARVCF, ASAP1, ASB1,
ASB13, ASF1A, ASPH, ASXL1, ATAD1, ATF2, ATF3, ATF5, ATF7, ATF7-NPFF, ATG14, ATG16L1, ATG2A, ATG4C, ATG4D, ATG9A, ATMIN, ATN1, ATOSA, ATP10D, ATP13A2, ATP13A3, ATP1B1, ATP2B4, ATP2C1,
ATP5F1C, ATP5PO, ATP6V1B2, ATP6V1F, ATP8B2, ATXN10, ATXN2, ATXN3, ATXN7-1, ATXN7L1, AUP1, AURKB, AZIN1, B3GALT2, B3GNT2, B3GNT3, B3GNT4, B4GALNT1, B4GALT2, B4GALT3, B4GALT5, BABAM1, BACE2, BACH1, BACH2,
BAG2, BAG4, BAG6, BAHCC1, BASP1, BAZ1B, BBC3, BCAP29, BCAR3, BCAT1, BCHE, BCKDHB, BCKDK, BCL11A, BCL2L1, BCL2L11, BCL2L12, BCL2L13, BCL2L2, BCL3, BCL7B, BCL7C, BCL9, BCL9L, BCLAF1,
BCOR, BCORL1, BCS1L, BET1L, BFAR, BICD1, BICRA, BKGD, BLMH, BLOC1S1, BLOC1S5, BLOC1S6, BLTP3B, BLZF1, BMP1, BMP2, BNIP1, BNIP3L, BORA, BPNT2, BRAP, BRD4, BRD7, BRK1, BRPF1,
BRWD3, BSCL2, BSDC1, BSG, BTBD2, BTBD6, BTF3, BTG2, BTN3A1, BTRC, BUB3, BUD23, BYSL, BZW1, C10orf88, C11orf24, C11orf68, C14orf119, C17orf107, C18orf54, C19orf47, C19orf53, C1GALT1, C1orf226, C1orf56,
C1QBP, C22orf39, C2CD2L, C2CD3, C2CD4C, C5orf15, C8orf76, C9orf152, C9orf40, C9orf78, CABIN1, CACHD1, CACNA1G, CACNA1H, CALD1, CAMK2D, CAMSAP3, CANX, CAP1, CAPG, CAPN5, CAPNS1, CAPZA2, CARM1, CARMIL1,
CASC3, CASD1, CASKIN2, CASP2, CASP8AP2, CASZ1, CAT, CBFA2T2, CBFB, CBL, CBLL1, CBLN3, CBX2, CCDC124, CCDC126, CCDC137, CCDC25, CCDC50, CCDC6, CCDC85C, CCDC86, CCDC88A, CCDC88C, CCDC9, CCM2L,
CCNB2, CCNJ, CCNJL, CCT4, CCT6A, CD151, CD2AP, CD46, CD48, CD59, CD81, CD83, CDC14B, CDC16, CDC23, CDC25A, CDC34, CDC42BPG, CDC42SE1, CDC50B, CDC7, CDCA5, CDCP1, CDK13, CDK2,
CDK4, CDK5R1, CDK9, CDR2, CDR2L, CDS2, CDV3, CDX2, CECR2, CELSR3, CEMIP2, CENPF, CENPH, CENPQ, CENPX, CEP104, CEP120, CEP128, CEP135, CEP170B, CEP192, CEP97, CERCAM, CERT1, CFAP20,
CFAP263, CFAP97, CFDP1, CFLAR, CGGBP1, CGNL1, CHAF1A, CHEK1, CHERP, CHID1, CHM, CHML, CHMP1A, CHMP1B, CHMP3, CHMP7, CHPF, CHRM5, CHST12, CHST3, CHSY1, CHTOP, CIAO2A, CIB4, CIC,
CINP, CIROP, CISH, CIZ1, CKAP2, CKAP4, CKB, CLASP2, CLCC1, CLCF1, CLCN3, CLCN5, CLDN12, CLDN4, CLIC4, CLK3, CLMN, CLN5, CLN8, CLNS1A, CLP1, CLPTM1, CLPTM1L, CLUH, CMSS1,
CMTM8, CMTR1, CMTR2, CNDP2, CNIH1, CNNM2, CNOT11, CNOT9, CNTNAP1, CNTRL, COA7, COA8, COASY, COG5, COG8, COL11A2, COL27A1, COL4A2, COL6A2, COMMD2, COMT, COPB2, COPZ1, COQ10B, COQ9,
COX7A2L, COX8A, CPAP, CPE, CPLANE1, CPNE3, CPNE7, CPOX, CPSF3, CPSF7, CPT2, CPXCR1, CRAT, CREB3, CREBL2, CREG1, CRK, CRTC1, CRTC2, CRTC3, CRY2, CSF1, CSNK1A1, CSNK1D, CSNK1E,
CSNK2A1, CSNK2A2, CSPP1, CSRNP1, CSRP1, CSTB, CTBP2, CTDSP1, CTDSPL2, CTHRC1, CTNNA1, CTNS, CTPS1, CTPS2, CTSB, CTSC, CUEDC2, CUL5, CUL9, CWC22, CWC25, CXCL16, CXCR4, CXXC1, CYB561,
CYB561A3, CYB561D1, CYB5B, CYB5D1, CYB5R1, CYBRD1, CYC1, CYFIP1, CYFIP2, CYP1B1, CYSTM1, DAB2IP, DACT3, DALRD3, DAP3, DBNDD1, DCAF17, DCBLD2, DCLK2, DCPS, DCUN1D3, DDA1, DDAH1, DDB2, DDI2,
DDIAS, DDIT3, DDOST, DDR2, DDX10, DDX18, DDX39B, DDX47, DDX54, DDX56, DEDD2, DEF8, DENND1B, DENND2D, DENND5A, DENND5B, DEXI, DFFA, DGAT1, DGCR8, DGKD, DHCR24, DHCR7, DHDDS, DHX30,
DHX34, DHX36, DHX8, DIAPH1, DIAPH2, DIAPH3, DIDO1, DIS3, DLAT, DLGAP4, DMAC2, DMAP1, DMTN, DNA2, DNAAF3, DNAJA2, DNASE1, DNER, DNLZ, DNM2, DOCK6, DOK3, DOLPP1, DONSON, DOP1A,
DORIP1, DPF2, DPH2, DPH3, DPM1, DPP7, DPP8, DPP9, DPYSL2, DRAP1, DSG2, DSN1, DTD1, DTX2, DUOX1, DUSP2, DUSP3, DUSP4, DUSP7, DVL3, DYNC1LI2, DYNC2I2, DYNLRB1, DZIP3, E2F7,
E2F8, EAF1, EAPP, ECE1, ECHDC1, ECSIT, ECT2L, EDC3, EDEM2, EDEM3, EDIL3, EDRF1, EEF1A1, EEF2KMT, EEIG1, EFHD1, EFNA2, EFNB1, EFR3A, EFR3B, EGLN2, EGLN3, EGR1, EHBP1L1, EHD1,
EHMT2, EID1, EIF1, EIF2AK1, EIF2B3, EIF2B4, EIF2S2, EIF3A, EIF3F, EIF3G, EIF3H, EIF3L, EIF4A3, EIF4E2, EIF4EBP1, EIF4G1, EIF5, EIF5B, ELF1, ELFN1, ELFN2, ELL, ELMO2, ELOA, ELOVL3,
ELP4, EMB, EMC1, EMC10, EME1, EMG1, EMP2, EMSY, ENC1, ENSG00000255730, ENSG00000258311, ENSG00000258881, ENSG00000262660, ENSG00000284292, ENSG00000286268, ENTPD2, ENTPD4, ENTREP3, ENY2, EP300, EPAS1, EPB41, EPB41L2, EPC2, EPHA2,
EPHB4, EPM2AIP1, EPN2, EPOP, EPOR, EPS8L2, ERBB2, ERBIN, ERC1, EREG, ERGIC2, ERGIC3, ERO1A, ERP29, ERRFI1, ERVK3-1, ESAM, ESPL1, ESYT1, ETFBKMT, ETFRF1, ETV3, ETV5, EVPL, EXOC3,
EXOC4, EXOSC10, EXOSC2, EXOSC9, EXPH5, EZH1, EZH2, EZR, F2RL1, FAABTP, FADD, FADS2, FADS3, FAF1, FAF2, FAH, FAM107B, FAM111A, FAM171A2, FAM199X, FAM219A, FAM222B, FAM241B, FAM50A, FAM53C,
FAM91A1, FANCC, FANCD2, FAR1, FAR2, FARP2, FARS2, FAT1, FBH1, FBLN1, FBRSL1, FBXL16, FBXL18, FBXL3, FBXL6, FBXO11, FBXO27, FBXO28, FBXO41, FBXO42, FBXO46, FBXO47, FBXO8, FCHSD2, FDPS,
FECH, FEM1A, FERMT3, FGD1, FGF18, FGFR1, FHDC1, FHIP2B, FHOD1, FHOD3, FICD, FKBP1A, FKBP1C, FKBP3, FKBP8, FLAD1, FLCN, FLNC, FLOT1, FLRT2, FMNL1, FNDC3B, FNIP2, FOCAD, FOS,
FOSB, FOSL1, FOXA1, FOXF1, FOXK1, FOXK2, FOXL2, FOXN3, FOXO3, FOXP1, FOXP2, FRAT2, FRS3, FUNDC2, FUT1, FXN, FXR1, FZD3, FZD4, FZD7, G6PD, GAA, GAB2, GADD45A, GAK,
GAL3ST1, GALE, GALNT11, GALNT3, GALNT5, GALNTL6, GARIN1A, GARRE1, GAS2L1, GAS6, GATAD2A, GATAD2B, GATB, GATC, GBA1, GBA2, GCA, GCAT, GCC1, GCLC, GCNT1, GCNT2, GDA, GDAP2, GDE1,
GEN1, GFOD2, GGA3, GGPS1, GIGYF1, GIGYF2, GIPC1, GIT1, GLCE, GLI4, GLIS2, GMIP, GMPPA, GMPR2, GNA13, GNAI2, GNAI3, GNB2, GNE, GNG5, GNL3, GNL3L, GOLGA5, GOLGA8B, GOLGB1,
GOLM2, GORASP1, GOSR2, GP1BB, GPAT4, GPATCH11, GPATCH3, GPATCH8, GPBP1, GPC1, GPC2, GPD2, GPN2, GPR107, GPR158, GPR161, GPR176, GPR179, GPR180, GPR3, GPRC5A, GPS2, GPT2, GPX4, GPX8,
GRAMD1A, GRAMD1B, GREM1, GRIN2D, GRK2, GRK4, GRPEL1, GRPEL2, GSE1, GSN, GSR, GSTCD, GSTP1, GTF2B, GTF2F1, GTF2H1, GTF2IRD1, GTF3C4, GTF3C6, GTPBP10, GTPBP2, GTPBP3, GUCA1B, GUCY1A1, GUSB,
H2AZ1, H2AZ2, H2BC10, H2BC11, H2BC12L, H2BC15, H2BC4, H2BC5, H2BC8, H3C10, HAP1, HARS1, HAS3, HASPIN, HBEGF, HCFC1R1, HDAC4, HDAC7, HDGF, HDHD3, HDLBP, HEBP2, HECTD4, HELLS, HELZ,
HELZ2, HEPHL1, HERC6, HEXB, HGH1, HGS, HGSNAT, HIC2, HIGD2A, HILPDA, HIPK2, HIVEP1, HIVEP3, HLA-C, HLA-E, HMCES, HMGB1, HMOX2, HNF4G, HNRNPA3, HNRNPC, HNRNPD, HNRNPH1, HNRNPH2, HNRNPK,
HNRNPM, HNRNPUL1, HOXA1, HOXA3, HOXB13, HOXB3, HOXB4, HOXB7, HOXC10, HOXC6, HOXD8, HPCAL1, HPF1, HPS5, HRH1, HROB, HS2ST1, HS3ST3B1, HSD17B12, HSD3B7, HSF4, HSP90AA1, HSP90AB1, HSPA12A, HSPA4,
HSPA4L, HSPA5, HSPB8, HSPH1, HTR1D, HTR3B, HTR7, HYCC1, HYOU1, IARS1, IBA57, ICE1, ID4, IER2, IER3IP1, IER5, IFFO2, IFI6, IFIT2, IFIT3, IFNAR1, IFT57, IGF2, IGF2BP2, IGF2BP3,
IGFBP2, IKBIP, IKZF1, IL10RB, IL21R, IL2RB, IL6ST, ILF3, ILK, ILRUN, INIP, INO80D, INO80E, INPP5E, INTS11, INTS15, INTS4, INTS6, INTS7, IP6K2, IPMK, IPO11, IPO4, IPO7, IQSEC1,
IQSEC2, IRAK1BP1, IRAK4, IRF2BP1, IRF4, IRGQ, IRS1, ITGA2, ITGA3, ITGAL, ITGB1, ITGB2, ITGB3, ITGB8, ITM2B, ITPK1, ITPKC, ITPR2, ITSN2, IVD, JADE2, JADE3, JAG2, JDP2, JMJD1C,
JMJD6, JMJD8, JMY, JUN, KANSL1, KANSL2, KAT2A, KAT5, KAT6A, KAT6B, KATNBL1, KAZN, KBTBD4, KBTBD8, KCNH2, KCNH3, KCNJ2, KCNK1, KCNK5, KCNQ2, KCNQ3, KCTD12, KCTD7, KDELR2, KDM1A,
KDM5A, KDM5C, KDM7A, KEAP1, KHNYN, KIAA0319, KIAA0513, KIAA0930, KIAA1143, KIAA1191, KIAA1549, KIAA1671, KIF18A, KIF18B, KIF1B, KIF2A, KIF2C, KIF3C, KIRREL1, KITLG, KLC2, KLF13, KLF16, KLF6, KLHL21,
KLHL23, KLHL28, KLHL7, KLHL8, KLLN, KMO, KMT2E, KNSTRN, KPNA2, KPNA3, KPNA4, KPNA6, KRABD2, KRAS, KREMEN1, KRT80, KRTCAP2, KSR2, LAMA2, LAMA3, LAMB3, LAMP2, LAMTOR1, LAMTOR4, LAMTOR5,
LARGE2, LARP4B, LARS2, LATS2, LBR, LCP1, LDHA, LDLRAP1, LDOC1, LENG8, LETM1, LGALS3BP, LGMN, LHX9, LIF, LIFR, LIG1, LIMA1, LIMD2, LIMK2, LIN28B, LINS1, LIPG, LIX1L, LLGL1,
LMAN2, LMNA, LMNB2, LMO7, LMTK2, LPCAT1, LPIN2, LPL, LPP, LRATD2, LRCH3, LRCH4, LRFN3, LRFN4, LRP11, LRP3, LRP4, LRRC20, LRRC23, LRRC3, LRRC40, LRRC41, LRRC47, LRRN2, LSM11,
LSR, LTB4R, LTBP3, LTBP4, LUC7L, LUC7L2, LURAP1, LYN, LYPD3, LYPLA2, LYRM4, LYRM7, LYSMD3, LZTR1, LZTS2, LZTS3, M1AP, MACROH2A1, MAEA, MAK16, MAL2, MAML1, MAN1A1, MAN1B1, MAN2A2,
MANBAL, MAP1S, MAP3K2, MAP3K6, MAP3K9, MAP7D3, MAPK11, MAPK13, MAPK3, MAPKAP1, MAPKAPK2, MARCHF5, MARCHF7, MARK4, MARVELD3, MAST3, MAT2A, MATCAP2, MAU2, MAVS, MAX, MAZ, MBD1, MBD2, MBD5,
MBIP, MBOAT2, MBTPS1, MC1R, MCAM, MCC, MCL1, MCM2, MCM5, MCM8, MCMBP, MCU, MDH1, MDH2, MDM4, MDN1, MECP2, MED10, MED11, MED15, MED16, MED23, MED25, MED28, MEF2A,
MEF2D, MEGF8, MEIS3, MELTF, MESD, MEST, METTL1, MEX3C, MEX3D, MFAP1, MFN2, MFSD12, MFSD8, MGAT4B, MGAT5, MGAT5B, MGRN1, MIB2, MICAL3, MIER1, MIER2, MINDY2, MIS12, MITF, MKNK2,
MKRN1, MKRN2, MLLT1, MLLT10, MMGT1, MMUT, MOAP1, MOB3C, MON2, MORN2, MOSMO, MOSPD2, MOSPD3, MOV10, MPDU1, MPI, MPLKIP, MPV17, MPZ, MR1, MRGBP, MRPL11, MRPL15, MRPL19, MRPL28,
MRPL37, MRPL4, MRPS2, MRPS23, MRPS30, MRRF, MRTFB, MS4A1, MSH6, MSI1, MSI2, MSN, MT-ND3, MTA1, MTA2, MTA3, MTAP, MTARC1, MTBP, MTDH, MTERF1, MTHFD2, MTHFD2L, MTHFR, MTMR10,
MTMR11, MTMR12, MTMR9, MTNAP1, MTO1, MTRES1, MTSS1, MTUS1, MTX2, MUC16, MUC5B, MUL1, MX1, MXI1, MYADM, MYBL1, MYCBP, MYD88, MYDGF, MYH14, MYL12A, MYLK3, MYO18A, MYO1C, MYO9B,
MYT1L, N4BP3, NAA16, NAA30, NAA60, NACC1, NACC2, NAGA, NAGK, NAGLU, NALF2, NANOS1, NAP1L1, NAPG, NAV3, NBDY, NBEAL2, NBL1, NBN, NCAPG, NCAPG2, NCBP2, NCEH1, NCK1, NCKIPSD,
NCOA2, NCOA4, NCOA6, NCSTN, NDE1, NDFIP1, NDOR1, NDRG3, NDUFA7, NDUFA9, NDUFB10, NDUFB4, NDUFB5, NDUFV1, NEIL3, NELFCD, NELFE, NENF, NET1, NEU3, NEURL1, NEURL4, NF2, NFAT5, NFIC,
NFIX, NFKB2, NFKBIA, NFYB, NHERF1, NHS, NHSL3, NIN, NINJ1, NIP7, NISCH, NIT2, NKAPD1, NKTR, NKX1-2, NLE1, NLGN2, NLRP2, NNMT, NNT, NOC4L, NOL9, NOLC1, NONO, NOP10,
NOP56, NPC1, NPC2, NPEPPS, NPLOC4, NPNT, NR1D1, NR2F2, NR2F6, NR4A1, NRARP, NRBP2, NRDE2, NRF1, NRM, NRP1, NRXN1, NRXN3, NSF, NSL1, NSMF, NSUN4, NT5E, NTNG1, NUAK2,
NUCB1, NUDCD1, NUMBL, NUP43, NUP54, NUP58, NUP62CL, NUP93, NUTF2, NXF1, NXPH4, OAS2, OAS3, OASL, OAT, OAZ2, OBI1, ODC1, OGA, OGFR, OLFM1, ONECUT3, OPA3, OR5K1, ORAI3,
ORC1, OS9, OSER1, OST4, OTUB2, OTUD4, OTUD7B, OXCT1, OXSR1, P2RX5, P2RY2, P4HA2, P4HB, PA2G4, PABIR2, PABPC4, PACC1, PACRGL, PACS1, PAFAH1B1, PAFAH1B2, PAFAH1B3, PAFAH2, PAICS, PAIP1,
PAIP2, PAK5, PALM2, PALS1, PAM, PANX2, PAQR4, PAQR7, PARG, PARM1, PARP1, PARP14, PARP9, PATL1, PAXBP1, PBX1, PBXIP1, PCBD1, PCBP1, PCBP4, PCDH1, PCDH7, PCDHGA12, PCGF3, PCGF5,
PCLAF, PCMTD2, PCNX1, PCNX3, PCNX4, PCOLCE2, PDAP1, PDCL, PDE7B, PDHX, PDIK1L, PDK1, PDLIM7, PDP1, PDPK1, PDPR, PDSS1, PDZD8, PELI1, PELO, PEMT, PEPD, PER1, PERP, PEX11B,
PEX13, PEX2, PFDN2, PFKFB4, PFKM, PGAM5, PGAP2, PGAP3, PGAP4, PGGT1B, PGM3, PHB2, PHC2, PHETA1, PHF1, PHF12, PHF23, PHLPP1, PHOSPHO1, PHOSPHO2, PHRF1, PI4K2B, PIAS1, PIAS4, PICALM,
PIDD1, PIGA, PIGS, PIGW, PIK3C3, PIM2, PIN1, PIP5K1C, PISD, PITPNM2, PKD1, PKM, PKN3, PKP3, PLAG1, PLAGL1, PLAU, PLAUR, PLCB1, PLCB3, PLCD3, PLCXD2, PLD2, PLEKHA2, PLEKHF2,
PLEKHG2, PLEKHG4, PLEKHM2, PLIN3, PLK1, PLK3, PLK4, PLOD1, PLPP2, PLSCR3, PLSCR4, PLXNB1, PMAIP1, PMPCA, PMPCB, PMS1, PMS2, PNP, PNPLA6, PNPLA8, POC1B-GALNT4, PODXL, POFUT3, POGK, POLD1,
POLD2, POLDIP2, POLDIP3, POLL, POLR1A, POLR1F, POLR1G, POLR2A, POLR2F, POLR2J, POLR2J3, POLR3G, POLR3K, POLRMT, POMT1, POR, PPARGC1A, PPARGC1B, PPDPF, PPFIA1, PPIA, PPIF, PPIL1, PPIP5K1, PPL,
PPM1B, PPM1F, PPM1H, PPP1CA, PPP1CB, PPP1R13L, PPP1R27, PPP1R3A, PPP1R3B, PPP1R7, PPP1R9A, PPP2R1B, PPP2R2C, PPP2R5A, PPP2R5B, PPP2R5C, PPP2R5D, PPP3CA, PPP4R1, PPP4R3A, PPP4R3B, PPP6C, PPP6R1, PPRC1, PPT1,
PPT2, PRAF2, PRAG1, PRC1, PRDM10, PRDX3, PRELID2, PRKAB2, PRKACA, PRKCD, PRKD2, PRKD3, PRMT7, PROM2, PRPF18, PRR12, PRR15L, PRR36, PRRC1, PRRG1, PRRT4, PRSS12, PRSS3, PSD4, PSIP1,
PSMA1, PSMA4, PSMB2, PSMB3, PSMB4, PSMB5, PSMB7, PSMB8, PSMC4, PSMD11, PSMD12, PSMD2, PSMD3, PSMD5, PSME3, PSME4, PSMG2, PSMG4, PSRC1, PTAR1, PTBP1, PTCD3, PTCH1, PTDSS2, PTK2B,
PTK7, PTPA, PTPN14, PTPN2, PTPN3, PTPRF, PTPRM, PTPRS, PTTG1IP, PUM3, PWP1, PXK, PXMP2, PYCR1, PYGO2, QRICH2, QSOX2, QTRT2, R3HDM4, RAB11FIP4, RAB11FIP5, RAB12, RAB14, RAB23, RAB2B,
RAB30, RAB31, RAB3B, RAB3D, RAB4B, RAB5B, RAB6A, RAB7A, RAB8B, RABGAP1, RABL6, RAC1, RAD1, RAD23B, RADIL, RAF1, RALGAPA1, RALY, RANBP3, RANGAP1, RAP1B, RAPGEF1, RASD1, RASGEF1A, RASGRP3,
RASL10B, RASSF3, RASSF5, RASSF8, RAVER1, RBBP5, RBBP8, RBL1, RBM15, RBM22, RBM23, RBM28, RBM33, RBM42, RBM43, RBM8A, RBMS2, RBMX, RBSN, RBX1, RC3H1, RCC1, RCE1, RCOR1, RECQL4,
RECQL5, REEP3, REEP4, RER1, RERE, RETREG3, REXO1, RFC1, RFC5, RFFL, RFK, RFTN1, RFX1, RFX5, RGCC, RGMA, RGP1, RGS16, RGS20, RHBDF1, RHOBTB2, RHOC, RHOF, RHOH, RHPN2,
RIMKLA, RIOX1, RIPK4, RIPOR1, RMDN3, RMP24, RNASEH2B, RNASEL, RND3, RNF103, RNF111, RNF114, RNF115, RNF122, RNF123, RNF125, RNF126, RNF139, RNF146, RNF187, RNF31, RNF39, RNF41, RNGTT, RNMT,
RNPEP, RORA, RPAP1, RPL13, RPL13A, RPL22, RPL23, RPL23A, RPL27A, RPL3, RPL31, RPL35A, RPL37A, RPL38, RPL41, RPN1, RPP25L, RPRD1B, RPRD2, RPS11, RPS16, RPS19, RPS21, RPS28, RPS29,
RPS3, RPS6KA3, RPS6KA4, RPS6KA5, RPS6KC1, RPS9, RPTOR, RPUSD3, RRAS, RRBP1, RRM1, RRP12, RRP15, RRP1B, RSF1, RSKR, RSL1D1, RSPH3, RTCB, RTKN, RTL6, RTL8A, RTN4, RTN4RL2, RTTN,
RUNDC1, RUNX1, RUSC2, RUSF1, RWDD2B, RXFP3, RXRA, RYK, RYR3, S1PR1, SACK1A, SACK1B, SACK1D, SACK1G, SACM1L, SAE1, SALL4, SAMD1, SAMD4A, SAMD4B, SAMD8, SAMM50, SAP30BP, SAR1A, SARS1,
SART1, SASH1, SASS6, SATB2, SBK1, SBNO1, SCAF1, SCAP, SCARB2, SCN2A, SCN8A, SCO2, SCRIB, SCYL2, SCYL3, SDC1, SDC4, SDCBP, SDF4, SDHC, SDHD, SDR16C5, SEC11A, SEC14L1, SEC22C,
SEC24C, SEC62, SEC63, SEH1L, SEL1L, SELENOH, SELENOI, SELENOS, SEM1, SEMA3C, SEMA3F, SEMA4B, SEMA4C, SEMA4G, SEMA7A, SENP5, SERINC1, SERINC3, SERINC5, SERPINB13, SERPINB9, SERTAD1, SERTAD2, SESN3, SET,
SETD5, SETD7, SETX, SF1, SF3A1, SF3A2, SF3B2, SF3B5, SFPQ, SFSWAP, SFT2D2, SFT2D3, SFXN4, SGO2, SGPP2, SGSH, SH2B1, SH2B2, SH2D3A, SH3BGRL2, SH3BGRL3, SH3BP5, SH3GLB2, SH3RF1, SH3TC1,
SHANK3, SHB, SHC1, SHISA4, SHISA5, SHISAL1, SHKBP1, SHPK, SHROOM3, SIGLEC1, SIKE1, SIN3B, SIPA1L3, SIRPA, SIRT3, SIRT7, SIX5, SKA1, SKI, SKIC2, SKIC3, SLAMF7, SLC10A4, SLC10A7, SLC12A9,
SLC16A3, SLC16A4, SLC16A6, SLC19A1, SLC19A2, SLC1A5, SLC20A2, SLC22A31, SLC25A13, SLC25A22, SLC25A33, SLC25A4, SLC25A46, SLC29A3, SLC2A13, SLC30A1, SLC30A4, SLC30A7, SLC35A4, SLC35C1, SLC35E4, SLC36A1, SLC38A12, SLC38A5, SLC38A7,
SLC38A9, SLC39A3, SLC39A6, SLC39A7, SLC39A9, SLC43A2, SLC44A1, SLC44A2, SLC45A3, SLC46A1, SLC4A1AP, SLC52A3, SLC5A3, SLC60A2, SLC68A1, SLC6A16, SLC6A17, SLC6A9, SLC75A1, SLC7A1, SLC7A5, SLC7A6, SLC9D1, SLCO2A1, SLCO4C1,
SLF2, SLFN5, SLITRK5, SLX4, SMAD1, SMAD2, SMAD4, SMAD5, SMAD9, SMAGP, SMAP2, SMARCA1, SMARCA2, SMARCB1, SMARCC1, SMARCD2, SMCR8, SMG6, SMG7, SMG8, SMNDC1, SMO, SMOX, SMPD4, SMPDL3A,
SMTN, SMURF1, SMURF2, SMYD5, SNAPC2, SNAPIN, SNRK, SNRNP200, SNRNP27, SNRPB, SNRPD2, SNTB2, SNW1, SNX17, SNX18, SNX33, SNX6, SNX8, SOCS2, SOCS4, SOCS6, SOCS7, SORBS1, SORL1, SORT1,
SOX11, SOX13, SOX7, SOX9, SP2, SP3, SP4, SPAG7, SPAG9, SPC24, SPDEF, SPDL1, SPECC1, SPECC1L, SPEM2, SPHK2, SPICE1, SPIDR, SPINK6, SPNS1, SPON2, SPPL3, SPRED2, SPRING1, SPRYD4,
SPRYD7, SPTBN1, SPTBN2, SPTLC2, SREBF1, SREBF2, SRGAP1, SRP72, SRPK2, SRPRA, SRPX2, SRRM1, SRSF11, SRSF4, SRSF6, SRSF9, SS18, SSH3, SSR1, SSRP1, ST13, ST14, ST3GAL2, ST3GAL3, STAG2,
STARD3, STARD4, STARD9, STAT2, STAU1, STC2, STIL, STIM1, STK11, STK17A, STK26, STK35, STK38, STK4, STMP1, STOM, STOML2, STRN3, STS, STX16, STX6, STXBP3, STYK1, SUFU, SUN2,
SUPT16H, SUPT5H, SUPT7L, SURF1, SUSD2, SUSD6, SWAP70, SYDE2, SYNDIG1L, SYNE3, SYNPO, SYS1, SYT14, SYVN1, SZRD1, TAB2, TACC3, TACSTD2, TADA2A, TADA2B, TAF5, TAF6, TAF6L, TAF8, TAGLN2,
TAP1, TAPBP, TARS2, TATDN2, TBC1D1, TBC1D13, TBC1D24, TBC1D25, TBC1D2B, TBC1D30, TBC1D9B, TBKBP1, TBL2, TCAIM, TCF20, TCF3, TCF7L2, TDG, TDP1, TEAD3, TECR, TEDC1, TERF2IP, TESK2, TET3,
TFDP2, TFPI, TFRC, TGFB2, TGFBR3, TGFBRAP1, TGOLN2, THAP4, THEMIS2, THRA, THRAP3, THSD4, THUMPD3, TIAM1, TICAM1, TICRR, TIMCC, TIMM17B, TIMM23, TIMM44, TIMM50, TIMM8A, TIMP2, TIPARP, TIPE1,
TIRAP, TJAP1, TK1, TKT, TLE3, TM2D2, TM4SF1, TM7SF2, TMBIM1, TMBIM6, TMC1, TMC6, TMED3, TMED5, TMED8, TMEM102, TMEM11, TMEM120B, TMEM123, TMEM126B, TMEM131, TMEM132A, TMEM134, TMEM138, TMEM151A,
TMEM161B, TMEM164, TMEM168, TMEM170A, TMEM177, TMEM178B, TMEM184A, TMEM192, TMEM209, TMEM214, TMEM216, TMEM222, TMEM223, TMEM234, TMEM248, TMEM38A, TMEM39B, TMEM41A, TMEM43, TMEM63B, TMEM70, TMEM79, TMEM87A, TMEM94, TMEM97,
TMEM9B, TMF1, TMLHE, TMOD2, TMOD3, TMPPE, TMT1B, TMTC1, TMTC3, TMX1, TNC, TNFRSF10D, TNFRSF1A, TNFRSF1B, TNFSF12, TNFSF12-TNFSF13, TNK2, TNKS, TNRC18, TNRC6A, TNRC6C, TNS2, TNS3, TOMM34, TOMM40,
TOMM70, TOP1, TOPBP1, TOR1AIP1, TOR1AIP2, TOR2A, TOR3A, TP53I11, TP73, TPBG, TPCN1, TPD52, TPGS2, TPM2, TPM3, TPM4, TPR, TPRG1L, TPT1, TPX2, TRA2A, TRADD, TRAF3, TRAF4, TRAF7,
TRAK1, TRAK2, TRANK1, TRAPPC12, TRAPPC9, TRIB3, TRIM14, TRIM2, TRIM21, TRIM27, TRIM28, TRIM3, TRIM32, TRIM38, TRIM39, TRIM41, TRIM47, TRIM62, TRIM8, TRIOBP, TRIP10, TRIP11, TRIP13, TRIR, TRMT61B,
TROAP, TSC2, TSEN34, TSPAN14, TSPAN15, TSPAN18, TSPYL2, TSR1, TTC14, TTC9C, TUBA1A, TUBA1B, TUBA4A, TUBB4A, TUBB6, TUBGCP3, TUFT1, TULP4, TWNK, TXLNA, TXNDC11, TXNDC12, TYK2, UACA, UBAC2,
UBAP1, UBE2A, UBE2D2, UBE2D3, UBE2E1, UBE2E2, UBE2H, UBE2K, UBE2O, UBE2R2, UBE2S, UBE2V2, UBE2Z, UBE3C, UBE4A, UBL4A, UBL7, UBR5, UBTD2, UBTF, UBXN2B, UCP2, UFD1, UFSP2, UGGT1,
ULBP2, ULBP3, UNC13A, UNC5A, UPF1, UQCR10, UQCRB, UQCRQ, URGCP, URGCP-MRPS24, URI1, USP10, USP14, USP19, USP22, USP24, USP34, USP36, USP37, USP42, USP49, USP54, USP6NL, UTP15, UTP23,
UTP4, UTY, UXS1, VAC14, VAMP3, VAMP4, VAMP7, VANGL2, VAPA, VARS1, VCL, VCP, VEZF1, VGLL4, VIPAS39, VIRMA, VLDLR, VMA21, VMP1, VPS25, VPS26A, VPS33B, VPS45, VPS50, VPS53,
VSIG10, VTI1B, VWCE, WASF2, WBP1L, WDR1, WDR24, WDR31, WDR33, WDR48, WDR55, WDR59, WDR62, WDR74, WDR81, WDR82, WDR91, WIPI1, WNK1, WNT16, WNT3, WRNIP1, WSB2, WTAP, XPNPEP1,
XPO1, XPO5, XPO6, XRCC5, XRN1, XYLT2, YAP1, YIPF2, YJU2, YPEL3, YTHDC1, YTHDF2, YTHDF3, YWHAE, YWHAQ, ZBED1, ZBED3, ZBED4, ZBTB1, ZBTB22, ZBTB26, ZBTB3, ZBTB4, ZBTB43, ZBTB6,
ZC3H13, ZC3H18, ZC3H4, ZC3H7B, ZC3HAV1, ZC4H2, ZCCHC17, ZCCHC24, ZDHHC21, ZDHHC23, ZDHHC24, ZDHHC3, ZDHHC5, ZDHHC7, ZDHHC8, ZFAND1, ZFHX4, ZFP36L2, ZFP62, ZFP91, ZFPL1, ZFX, ZFYVE26, ZFYVE9, ZGPAT,
ZHX2, ZIC2, ZIC5, ZKSCAN2, ZMAT2, ZMAT3, ZMIZ1, ZMYND8, ZNF100, ZNF106, ZNF121, ZNF134, ZNF143, ZNF175, ZNF197, ZNF207, ZNF212, ZNF217, ZNF225, ZNF235, ZNF24, ZNF248, ZNF264, ZNF275, ZNF3,
ZNF318, ZNF33B, ZNF343, ZNF346, ZNF362, ZNF366, ZNF367, ZNF394, ZNF398, ZNF430, ZNF436, ZNF441, ZNF45, ZNF451, ZNF473, ZNF48, ZNF490, ZNF507, ZNF510, ZNF512B, ZNF516, ZNF518B, ZNF525, ZNF526, ZNF544,
ZNF547, ZNF549, ZNF559, ZNF561, ZNF562, ZNF57, ZNF570, ZNF581, ZNF585B, ZNF587, ZNF592, ZNF605, ZNF607, ZNF609, ZNF614, ZNF620, ZNF621, ZNF626, ZNF697, ZNF70, ZNF701, ZNF703, ZNF704, ZNF721, ZNF746,
ZNF768, ZNF778, ZNF791, ZNF8, ZNF804A, ZNF805, ZNF821, ZNF827, ZNF865, ZNRF1, ZNRF2, ZSCAN12, ZSCAN22, ZSWIM4, ZXDA, ZXDB

Targets supported by PAR-CLIP, TRAP, qCLASH (1):
MYC

Targets supported by PAR-CLIP, qCLASH (24):
- AKAP8L (A-kinase anchoring protein 8 like)
- ATP1A1 (ATPase Na+/K+ transporting subunit alpha 1)
- CAV1 (caveolin 1)
- CPS1 (carbamoyl-phosphate synthase 1)
- CRNKL1 (crooked neck pre-mRNA splicing factor 1)
- EPRS1 (glutamyl-prolyl-tRNA synthetase 1)
- FSTL1 (follistatin like 1)
- H1-4 (H1.4 linker histone, cluster member)
- HMGA2 (high mobility group AT-hook 2)
- KCMF1 (potassium channel modulatory factor 1)
- LSM3 (LSM3 homolog, U6 small nuclear RNA and mRNA degradation associated)
- MT-CO1 (mitochondrially encoded cytochrome c oxidase I)
- MT-CO2 (mitochondrially encoded cytochrome c oxidase II)
- MT-CYB (mitochondrially encoded cytochrome b)
- NCAPD2 (non-SMC condensin I complex subunit D2)
- PXN (paxillin)
- RUFY3 (RUN and FYVE domain containing 3)
- SKP2 (S-phase kinase associated protein 2)
- SLC7A11 (solute carrier family 7 member 11)
- TBC1D2 (TBC1 domain family member 2)
- TGM2 (transglutaminase 2)
- TTLL12 (tubulin tyrosine ligase like 12)
- VEZT (vezatin, adherens junctions transmembrane protein)
- ZNF92 (zinc finger protein 92)

Targets supported by qCLASH (29):
AP3S1, ATAD5, ATP6V0D1, CDC123, CNKSR3, DAZAP1, DENND10, EIF3CL, ENSG00000259529, ENSG00000268400, FTH1, HOXA10-HOXA9, LRRK1, MED19, MT-ND1, NEO1, PCCA, PLK2, RRP7A, SECISBP2, SENP3-EIF4A1, SLC71A2, SRP14, TMED9, TRMT13,
TTLL6, USP38, ZFP36, ZNF493
